modified amino acid binding (GO:0072341)
Rattus norvegicus, miEAA, GO Annotations indirect mature

microRNAs (2):
rno-miR-92b-3p, rno-miR-25-3p
